Organism: Rattus norvegicus
Source: TISSUES (Jensen lab), knowledge channel; confidence from 1 to 5
Aspect: BrendaTissueOBO

Genes annotated directly: confidence 4, UniProtKB-RC (4):
Cav3, Trim55, Mybpc3, Krt19

Further genes annotated to more specific terms (1):
Nos2

Term: cardiac muscle
The principal muscle tissue of the vertebrate heart made up of striated fibers that appear to be separated from each other under the electron microscope but that function in long-term rhythmic contraction as if in protoplasmic continuity.
Identifier: BTO:0000199
Parent terms: is a muscle; part of heart; part of vertebrate muscular system
Child terms with annotated genes: myocardium (1)
